Organism: Homo sapiens
Source: Harmonizome dataset DisGeNET Gene-Phenotype Associations
Set type: phenotype
Association: gene-phenotype associations curated from genetic association studies
Measurement: genetic association by data aggregation from genome-wide association and other genetic association studies

Genes (32):
- SPG11 (SPG11 vesicle trafficking associated, spatacsin)
- PSEN1 (presenilin 1)
- SPART (spartin)
- ATP6AP2 (ATPase H+ transporting accessory protein 2)
- HTT (huntingtin)
- ATL1 (atlastin GTPase 1)
- SELENOI (selenoprotein I)
- STUB1 (STIP1 homology and U-box containing protein 1)
- SPAST (spastin)
- RAB18 (RAB18, member RAS oncogene family)
- ANO10 (anoctamin 10)
- NTRK2 (neurotrophic receptor tyrosine kinase 2)
- RTN2 (reticulon 2)
- SLC52A3 (solute carrier family 52 member 3)
- KIF5A (kinesin family member 5A)
- KIF1A (kinesin family member 1A)
- PIGT (phosphatidylinositol glycan anchor biosynthesis class T)
- POU3F4 (POU class 3 homeobox 4)
- SAMD9L (sterile alpha motif domain containing 9 like)
- FA2H (fatty acid 2-hydroxylase)
- ABCD1 (ATP binding cassette subfamily D member 1)
- ZFYVE27 (zinc finger FYVE-type containing 27)
- GBA2 (glucosylceramidase beta 2)
- REEP1 (receptor accessory protein 1)
- SLC39A14 (solute carrier family 39 member 14)
- ADGRG1 (adhesion G protein-coupled receptor G1)
- UCHL1 (ubiquitin C-terminal hydrolase L1)
- TIMM8A (translocase of inner mitochondrial membrane 8A)
- ERLIN2 (ER lipid raft associated 2)
- SPG7 (SPG7 matrix AAA peptidase subunit, paraplegin)
- CAPN1 (calpain 1)
- CYP7B1 (cytochrome P450 family 7 subfamily B member 1)

Gene set: Ankle Clonus
Clonus is an involuntary tendon reflex that causes repeated flexion and extension of the foot. Ankle clonus is tested by rapidly flexing the foot upward. (Human Phenotype Ontology, HP_0011448)
Link: https://www.disgenet.org/browser/0/1/0/C0238651
